Transcription factor: ZNF624 (zinc finger protein 624)
Species: Homo sapiens
Database: ChEA3 tissue library, innate immunity
Content: genes co-expressed with the factor in samples of this tissue

Co-expressed genes (300):
MSANTD4, RBSN, KLHL27, GRIK1, GDAP1, POU6F1, KLHL9, RAD17, BTBD3, CETN3, TMEM106B, ZNF28, CPLANE1, ZFP30, GXYLT1, ZNF418, SPAST, ZNF148, PCMTD2, ZFP14, ASAP3, FER, CFAP90, HACE1, SBF2,
KIFBP, ERBIN, ZFP62, POT1, ARB2A, MDGA2, RAB6D, CASC3, SLC30A9, DZIP3, SCAMP1, SCRN3, PLP1, LNPK, EXOC5, MIGA1, PJA2, ZNF25, ZNF514, WDR17, APC, UFSP2, HPCAL4, IMPACT, PCNX4,
MPPED2, UBE3A, FAM199X, ZNF354C, HLTF, SNAPC3, NECAB1, ZNF772, SERINC1, OBI1, SEPTIN7, ZC3H6, ZNF770, SCN1A, IPMK, ZNF606, SPECC1L, C5orf24, MTX3, TMCC1, ANKRD26, ZYG11B, CEP290, ZNF558, ZNF74,
CLASP2, DDX6, ALKBH8, RNF20, TMX4, ACBD5, ZNF518B, NUDCD3, ZNF260, ATRX, CNTNAP3B, ZNF181, RO60, ZFP90, CTPS2, SHANK2, AP3B2, XKR4, PYGO1, RARS2, RSBN1, QKI, AP2B1, USP47, PLEKHA8,
SMAD1, PIK3R3, TSPAN6, CLCN3, AASDHPPT, TTC3, ANKRD13C, DNAJC18, MATR3, SLC39A10, BCL11B, RAB28, DOCK7, BLTP1, VSTM2A, FZD10, CLCC1, ZNF292, SYNJ2BP, ZMYND11, FAT3, TRIM37, BBS2, EGLN1, TCEA1P2,
GPR12, CASD1, BCKDHB, SPIN1, HACD3, FBXO11, SETP22, ZNF160, RP11-382A20.3, ZBTB41, DDHD2, SIPA1L2, SLC7A14, DHX40, ST6GAL2, ARMCX4, SPATA6, AKAP11, CCDC112, RALGPS1, YLPM1, KIF3A, SLC12A2, CLASP1, SCN2A,
ST8SIA1, PLCXD3, NSD3, ARHGEF9, AC067945.3, TP53BP1, RGS17, TTBK2, LSM14A, GAB1, SDAD1P1, NR3C2, GSK3B, MYT1L, AKAP9, RCBTB1, NEK1, KBTBD7, ZNF638, PRKG2, SH3GL3, TAOK1, CDS2, CEP97, ARHGAP21,
VEZT, LIN7C, ZFP28, PPP2R5E, FNBP1L, DPYSL2, LRRC37A16P, TRIM23, TMOD2, KDM3A, RFTN2, ANKRD50, ZNF644, NEXMIF, ZNF470, AKT3, CAMK4, NLGN1, FZD3, IFT81, RAB33B, NAPB, GNAZ, PANK3, KLHDC2,
DPY19L4, TCAF1, CFAP263, SRGAP3, WNT3, TTLL7, ELAPOR2, SMAD5, SCHIP1, POLR2B, MYT1, CDKN1B, ABAT, BOD1L1, ARHGAP35, FAM117B, FAM169A, ZNF532, CCDC74B, MAGI3, NF1, ZNF334, TCF12, SANBR, SCUBE3,
CHL1, SCN3B, ADGRB3, B3GALNT1, LGR4, DPP10, CDK14, SLC25A46, NFYB, CTNND2, DCX, CSMD2, RP3-403A15.5, CASK, STAU2, NFIA, ELAVL4, BTBD10, MSL1, ZNF608, CCDC82, ZMAT3, TSPAN5, TNFRSF19, ARHGAP5,
PNMA2, ROBO2, KBTBD6, SCAI, KLHL7, RAB3C, GRIA4, RIMS1, KIF27, PCDHB14, SYT1, KIAA1549, GRIA3, ADCYAP1R1, RUNX1T1, ERC1, SLC35F1, DZIP1, GOLM2, USP22, WNK3, STOX2, ATAD1, KIAA0408, NADK2,
ELAVL2, AKAP6, RORA, CEBPG, KIF21A, SUN1, GNG2, DENND5B, CANX, DACH1, SEPTIN2, ZNF678, PAK3, NRXN1, NBEA, KLHL23, NUDT3, CACNA2D1, FAXC, ZIC1, TPR, TM9SF3, NALF1, IL17RD, GPM6B
